Naive CD4+ T cell, Thymus
Homo sapiens, CellMarker 2.0

Cell Ontology: CL:0000895
Papers: Cell generation dynamics underlying naive T-cell homeostasis in adult humans. PLoS biology 2019 (PMID 31661488)
Tissue: Thymus
Condition: normal

Marker genes (6):
- IL7R (interleukin 7 receptor): reported as CD127; experiment (PMID 31661488)
- CD45RA: experiment (PMID 31661488)
- CD27 (CD27 molecule): experiment (PMID 31661488)
- CCR7 (C-C motif chemokine receptor 7): experiment (PMID 31661488)
- CD4 (CD4 molecule): experiment (PMID 31661488)
- PECAM1 (platelet and endothelial cell adhesion molecule 1): reported as CD31; experiment (PMID 31661488)
